Organism: Mus musculus
Source: miEAA, GO Annotations indirect mature

microRNAs (29):
mmu-miR-3064-5p, mmu-miR-466k, mmu-miR-466f-3p, mmu-miR-881-3p, mmu-miR-466e-5p, mmu-miR-466p-5p, mmu-miR-3085-3p, mmu-miR-511-3p, mmu-miR-297a-5p, mmu-miR-28b, mmu-miR-1198-5p, mmu-miR-329-3p, mmu-miR-466o-3p, mmu-miR-466a-5p, mmu-miR-129-1-3p, mmu-miR-466m-3p, mmu-miR-1896, mmu-miR-466l-5p, mmu-miR-466d-5p, mmu-miR-297b-5p, mmu-miR-362-3p, mmu-miR-297c-5p, mmu-miR-466i-5p, mmu-miR-5133, mmu-miR-1187,
mmu-miR-28c, mmu-miR-3470a, mmu-miR-466i-3p, mmu-miR-129-2-3p

microRNA set: t-circle formation (GO:0090656)
